Transcription factor: SPIC (Spi-C transcription factor)
Species: Homo sapiens
Database: ChEA3 tissue library, endocrine glands
Content: genes co-expressed with the factor in samples of this tissue

Co-expressed genes (300):
GLULP3, RP11-439E19.6, MTND6P7, RBMXL2, SYF2P2, RP11-501C14.7, RP11-466C23.5, ZNF479, FGL1, SIGLEC29P, UBE2V2P2, RP1-121G13.3, KRTAP4-11, WBP1LP7, PRELID3BP3, CD200R1, CD200R1L, LGALS9B, WDR45BP1, BANF1P4, RHOXF1, MIA-RAB4B, RPL7L1P9, RP11-136I14.3, HSPE1P27,
RP11-1195F20.7, AC015688.3, PIP5K1P2, AC069154.4, HMGB3P23, RP11-139K1.2, TMIGD3, RP11-82O19.2, CTD-2311A18.1, MTND1P11, SEPTIN7P5, RP4-595K12.2, CTD-2370N5.3, PPATP1, DCLRE1CP1, AC005017.2, HESX1, RP11-814E24.3, TKTL1, RP3-497J21.1, ZRSR2P1, HPGDS, RP11-364P2.2, CXCR2P1, RPL31P12,
GPBAR1, AL031601.4, RP11-534I8.1, RP11-40B20.1, MTCO1P17, OR10AE1P, P2RY10BP, GABRA6, SNX19P1, ADGRE4P, CTD-2139B15.1, DUTP8, OR2T2, OR2AF1P, SIGLEC14, RP11-467H10.1, COX7CP1, RP4-717M23.2, RP5-1009N12.1, RP11-545M17.3, HK3, RP11-444J21.2, ODF1, GSTP1P1, FCGR3A,
NTAN1P2, FEZ1, FOLR2, SUPT20HL2, CT45A7, GPR84, NPM1P17, RPL35P6, VN1R71P, EBI3, PRSS46P, SIGLEC12, PROZ, HNRNPA1P31, RP11-274B18.3, GNGT2, RPSAP2, GLRA2, RPSAP60, RP11-415D17.1, RP11-458I7.1, SIGLEC9, RP11-157J24.1, ZDHHC11, IRF8,
DOK2, RARS1P1, TASL, C22orf42, CIR1P2, SNRPCP4, RPL36AP10, CTD-2537I9.19, RPL21P44, PWP2, RP11-1319K7.1, RP11-195E2.2, HNMT, RUBCNL, AC074141.1, LILRA2, HNRNPA3P4, RPL7P16, GAGE12E, UBE2Q2P6, PP2D1, APBB1IP, ETV7, PHB1P19, AVP,
KRT18P26, OXT, HAUS1P3, ARHGAP25, OR10AA1P, OR4B2P, RP11-643N23.1, AC104306.4, RP1-276J11.3, DSTNP4, NACAP6, OR52S1P, DAB2, RP11-1315F8.2, AC083863.5, RP11-1081L13.3, CEACAM4, RP4-630J13.1, OR6C6, AC135999.2, TMEM14DP, RP1-152L7.9, JKAMPP1, CTD-2335O3.2, RNFT1P3,
TMF1P1, NRBF2P3, RTP1, ARL2BPP4, AC002056.3, KRT8P41, RP3-419C19.2, AC006028.11, VDAC1P10, OR5M11, RNASE1, RP11-547L9.1, MTND2P20, CDCA4P2, CRYBB1, CTB-25J19.1, GIMAP1, CYP2A6, ZNF679, RAB40AL, CT45A10, RP11-107P7.6, CMKLR1, DNAJA1P4, LIPT1P1,
KRT8P48, OR10W1, PSMA3P1, MTND4P21, MROH9, RP11-642D6.1, HAVCR2, RBM22P13, SLC15A5, NUDT16L2P, ITSN1, RP11-175P19.2, KRTAP4-7, ABCA11P, RP11-215D10.1, RPL35AP3, PHB1P7, RP11-759A9.2, C1QL3, CD5L, RP11-1217F2.22, RP11-507K13.4, RPS12P2, RP11-312A15.3, HPRT1,
TBX19, CTSL3P, OR5K2, CYP2T1P, LINC00265-2P, RP11-139E19.2, RP11-81M19.1, RP11-188C12.2, CEACAM21, CCSAP, HSF2BP, CTD-2313J17.3, ST6GALNAC4P1, PRTFDC1, OFCC1, TCAIM, JAML, AC092568.1, PRPS1L1, C1orf162, MTND5P15, NPM1P13, AP000705.8, CTD-2014B16.1, PRSS41,
RP11-166J5.1, FANCL, SNHG28, MAPK6P4, GPR34, WI2-89927D4.1, GAPDHP36, CTA-246H3.11, NPL, RP11-392A14.9, HRH2, MRPL9P1, KRT18P3, NPM1P36, ACTG1P10, EIF4A2P3, CEBPE, LAGE3P1, ZCCHC8, RP11-754I20.3, KRT8P25, SDAD1P2, IGSF21, SRD5A3P1, PGGT1BP1,
HMOX1, CH17-13I23.1, CD300A, RP11-1348G14.7, POU3F2, OASL, FABP5P3, LILRB2, KCNE1, WASF4P, FRG1KP, GAB3, RPL7P45, VNN1, DEF6, TAS2R31, TMSB4XP2, NME9, MARCHF1, VIM2P, RNF130, ITIH6, GKN2, MMD, CARD17P,
HMGB1P3, CTD-3018O17.6, NPM1P2, RP11-382A20.1, GAB4, CARD6, AC104131.1, SKP1P1, SH3GL1P3, NCK1, HOXA1, FGD2, RAB1A, CT47B1, FES, BTRC, SIGLEC10, SEMG1, RP11-410L14.1, IFNW1, ATP5PDP4, RP11-3J10.7, GTF2H2C_2, CREG1, MTND2P33
